arrhythmic circadian behavior persistence
Mus musculus, Mouse Genome Informatics, Mammalian Phenotype annotations of single-gene genotypes

loss of a behavioral rhythmic pattern upon removal of time cues

Identifier: MP:0020472
Synonyms: arrhythmic circadian behaviour persistence
Parent terms: is a abnormal circadian behavior persistence

Genes whose perturbation gives this phenotype (9):
- Vip (vasoactive intestinal polypeptide): Vip<tm1Clw>/Vip<tm1Clw> PMID:12855416
- Id2 (inhibitor of DNA binding 2): Id2<tm1Mais>/Id2<tm1Mais> PMID:19217292
- Clock (clock circadian regulator): Clock<m1Jt>/Clock<m1Jt> PMID:8171325
- Per2 (period circadian clock 2): Per2<tm1Brd>/Per2<tm1Brd> PMID:10408444; Per2<tm1Ccl>/Per2<tm1Ccl> PMID:12372299; Per2<tm1Drw>/Per2<tm1Drw> PMID:11395012
- Per1 (period circadian clock 1): Per1<tm1Drw>/Per1<tm1Drw> PMID:11395012
- Zfhx3 (zinc finger homeobox 3): Zfhx3<Sci>/Zfhx3<+> PMID:15248865
- Vipr2 (vasoactive intestinal peptide receptor 2): Vipr2<tm1Ajh>/Vipr2<tm1Ajh> PMID:12086606
- Bmal1 (basic helix-loop-helix ARNT like 1): Bmal1<tm1Bra>/Bmal1<tm1Bra> PMID:11163178
- Prokr2 (prokineticin receptor 2): Prokr2<tm1Brd>/Prokr2<tm1Brd> PMID:17202262
